# Neutrophil, Nasal polyp

Organism: Homo sapiens
Source: CellMarker 2.0
Tissue: Nasal polyp
Condition: normal

Marker genes (15):
- CXCL2 (C-X-C motif chemokine ligand 2): experiment (PMID 33326802)
- CSF3 (colony stimulating factor 3): experiment (PMID 33326802)
- VNN2 (vanin 2): experiment (PMID 33326802)
- CXCL3 (C-X-C motif chemokine ligand 3): experiment (PMID 33326802)
- CXCR1 (C-X-C motif chemokine receptor 1): experiment (PMID 33326802)
- FPR3 (formyl peptide receptor 3): experiment (PMID 33326802)
- CXCL1 (C-X-C motif chemokine ligand 1): experiment (PMID 33326802)
- CXCL6 (C-X-C motif chemokine ligand 6): experiment (PMID 33326802)
- CXCR2 (C-X-C motif chemokine receptor 2): experiment (PMID 33326802)
- FPR2 (formyl peptide receptor 2): experiment (PMID 33326802)
- CD177 (CD177 molecule): experiment (PMID 33326802)
- FCGR3A (Fc gamma receptor IIIa): experiment (PMID 33326802)
- FPR1 (formyl peptide receptor 1): experiment (PMID 33326802)
- CXCL8 (C-X-C motif chemokine ligand 8): experiment (PMID 33326802)
- CSF3R (colony stimulating factor 3 receptor): experiment (PMID 33326802)

Cell Ontology: CL:0000775
Papers: Mechanisms and biomarkers of inflammatory endotypes in chronic rhinosinusitis without nasal polyps. The Journal of allergy and clinical immunology 2020 (PMID 33326802)
